Phenotype: acanthosis
Species: Mus musculus
Database: Mouse Genome Informatics, Mammalian Phenotype annotations of single-gene genotypes
Description: diffuse hyperplasia of the spinous layer of the skin
Identifier: MP:0001874
Parent terms: is a epidermis stratum spinosum hyperplasia

Genes whose perturbation gives this phenotype (44):
- Ahr (aryl-hydrocarbon receptor): Ahr<tm1Gonz>/Ahr<tm1Gonz> PMID:9396142
- B4galt1 (UDP-Gal:betaGlcNAc beta 1,4- galactosyltransferase, polypeptide 1): B4galt1<tm1Yiw>/B4galt1<tm1Yiw> PMID:9155011
- Card14 (caspase recruitment domain family, member 14): Card14<em9Lutzy>/Card14<+> PMID:29689250; Card14<em2Tshu>/Card14<+> PMID:29980436; Card14<em1Maak>/Card14<em1Maak> PMID:39159782; 1 more
- Cdsn (corneodesmosin): Cdsn<tm1Mmat>/Cdsn<tm1Mmat> PMID:18436651
- Ctsl (cathepsin L): Ctsl<nkt>/Ctsl<nkt> PMID:10199917; Ctsl<tm1Cptr>/Ctsl<tm1Cptr> PMID:11023992; Ctsl<nkt>/Ctsl<nkt> PMID:12163394
- Dsg4 (desmoglein 4): Dsg4<lah-J>/Dsg4<lah-J> PMID:10839719; Dsg4<lah>/Dsg4<lah> PMID:8752833
- Dsp (desmoplakin): Dsp<rul>/Dsp<rul> PMID:25659760
- Ercc2 (excision repair cross-complementing rodent repair deficiency, complementation group 2): Ercc2<tm1Jhjh>/Ercc2<tm2(ERCC2)Jhjh> PMID:9651581; Ercc2<tm2(ERCC2)Jhjh>/Ercc2<tm2(ERCC2)Jhjh> PMID:17020410; Ercc2<tm3Jhjh>/Ercc2<tm3Jhjh> PMID:16904611
- Ercc3 (excision repair cross-complementing rodent repair deficiency, complementation group 3): Ercc3<tm2Jhjh>/Ercc3<tm2Jhjh> PMID:19114557
- exf (exfoliative): exf/exf PMID:131843
- Fgfr2 (fibroblast growth factor receptor 2): Fgfr2<tm3Ewj>/Fgfr2<+> PMID:22585574
- Flg (filaggrin): Flg<ft>/Flg<ft> PMID:11121144; Flg<ft>/Flg<ft> PMID:19349982; Flg<ft>/Flg<ft> PMID:23844115
- Gsdma3 (gasdermin A3): Gsdma3<Rim3>/Gsdma3<Rim3> PMID:9434940; Gsdma3<Rim3>/Gsdma3<+> PMID:9434940
- Hr (Hr, lysine demethylase and nuclear receptor corepressor): Hr<m1Enu>/Hr<m1Enu> PMID:16455232
- Il22 (interleukin 22): Il22<tm1.1Lex>/Il22<tm1.1Lex> PMID:17187052
- Il36rn (interleukin 36 receptor antagonist): Il36rn<tm1Kopf>/Il36rn<tm1Kopf> PMID:23064362
- Itgb2 (integrin beta 2): Itgb2<tm1Bay>/Itgb2<tm2Bay> PMID:12819024
- Krt1 (keratin 1): Krt1<Mhdadsk12>/Krt1<+> PMID:16528356
- Krt10 (keratin 10): Krt10<tm1Tmm>/Krt10<tm1Tmm> PMID:8603923
- Krt2 (keratin 2): Krt2<tm1a(KOMP)Wtsi>/Krt2<tm1a(KOMP)Wtsi> PMID:24751727
- Krt9 (keratin 9): Krt9<tm1(KOMP)Vlcg>/Krt9<tm1(KOMP)Vlcg> PMID:23962810
- Lamc2 (laminin, gamma 2): Lamc2<jeb>/Lamc2<jeb> PMID:20336083
- Mpzl3 (myelin protein zero-like 3): Mpzl3<tm1(KOMP)Mbp>/Mpzl3<tm1(KOMP)Mbp> PMID:24531688
- Mta2 (metastasis-associated gene family, member 2): Mta2<tm1.1Yzha>/Mta2<tm1.1Yzha> PMID:18353770
- Nfkbia (nuclear factor of kappa light polypeptide gene enhancer in B cells inhibitor, alpha): Nfkbia<tm1Stw>/Nfkbia<tm1Stw> PMID:8628301
- Nfkbiz (nuclear factor of kappa light polypeptide gene enhancer in B cells inhibitor, zeta): Nfkbiz<tm1Mamo>/Nfkbiz<tm1Mamo> PMID:15491998
- Pkp3 (plakophilin 3): Pkp3<tm1.1Fvr>/Pkp3<tm1.1Fvr> PMID:18079750
- Pnpla1 (patatin-like phospholipase domain containing 1): Pnpla1<tm1.1Fpwr>/Pnpla1<tm1.1Fpwr> PMID:27751867; Pnpla1<tm1a(KOMP)Wtsi>/Pnpla1<tm1a(KOMP)Wtsi> PMID:28369476
- Pstpip2 (proline-serine-threonine phosphatase-interacting protein 2): Pstpip2<Lupo>/Pstpip2<Lupo> PMID:16397132
- Relb (Relb proto-oncogene, NFKB subunit): Relb<tm1Brv>/Relb<tm1Brv> PMID:10940923
- Scd1 (stearoyl-Coenzyme A desaturase 1): Scd1<ab-2J>/Scd1<ab-2J> PMID:10854228
- seb (seborrheic dermatitis): seb/seb PMID:2961926
- Sharpin (SHANK-associated RH domain interacting protein): Sharpin<cpdm>/Sharpin<cpdm> PMID:8774148
- Snap29 (synaptosomal-associated protein 29): Snap29<tm1b(EUCOMM)Wtsi>/Snap29<tm1b(EUCOMM)Wtsi> PMID:26747696
- Spink5 (serine peptidase inhibitor, Kazal type 5): Spink5<tm1Hov>/Spink5<tm1Hov> PMID:15619623
- St14 (suppression of tumorigenicity 14 (colon carcinoma)): St14<tm2Bug>/St14<tm2Bug> PMID:14638864; St14<tm1Bug>/St14<tm1Bug> PMID:14638864
- Stat6 (signal transducer and activator of transcription 6): Stat6<tm1Aki>/Stat6<tm1Aki> PMID:18441309
- Svep1 (sushi, von Willebrand factor type A, EGF and pentraxin domain containing 1): Svep1<tm1b(EUCOMM)Hmgu>/Svep1<tm1b(EUCOMM)Hmgu> PMID:27892606
- Tmem79 (transmembrane protein 79): Tmem79<ma>/Tmem79<ma> PMID:24060273; Tmem79<ma>/Tmem79<ma> PMID:24084074
- Trp63 (transformation related protein 63): Trp63<tm2Brd>/Trp63<+> PMID:16107615
- Ttc7 (tetratricopeptide repeat domain 7): Ttc7<fsn>/Ttc7<fsn>; Ttc7<fsn-Jic>/Ttc7<fsn-Jic> PMID:16093647
- Tuft1 (tuftelin 1): Tuft1<tm1a(KOMP)Wtsi>/Tuft1<tm1a(KOMP)Wtsi> PMID:37716648
- Uros (uroporphyrinogen III synthase): Uros<tm2Rjde>/Uros<tm3Rjde> PMID:16532394
- Xpa (xeroderma pigmentosum, complementation group A): Xpa<tm1Hvs>/Xpa<tm1Hvs> PMID:19114557
